Organism: Homo sapiens
Source: TargetScanHuman 8.0
Method: default predictions from seed matches in 3' UTRs; a lower score predicts stronger repression

Cumulative weighted context++ score -0.4 or lower (2):
- PCDH10 (protocadherin 10)
- XPO1 (exportin 1)

Score from -0.4 to -0.2 (2):
FICD, FAM53C

Score weaker than -0.2, or not scored (1):
- NLRP1 (NLR family pyrin domain containing 1)

microRNA family: miR-412-5p (seed GGUCGAC)
Members: hsa-miR-412-5p UGGUCGACCAGUUGGAAAGUAAU
